Organism: Schizosaccharomyces pombe
Source: Gene Ontology annotations
Aspect: molecular function
Evidence codes: IEA electronic annotation; ISO sequence orthology

Genes annotated directly (1):
- trm11: enables, IEA; ISO

GO term: tRNA (guanine(10)-N2)-methyltransferase activity
Catalysis of the reaction: guanosine(10) in tRNA + S-adenosyl-L-methionine = H+ + N(2)-methylguanosine(10) in tRNA + S-adenosyl-L-homocysteine.
Identifier: GO:0160102
Synonyms: tRNA (guanine(10)-N(2))-methyltransferase activity; tRNA (guanosine(10)-N(2))-methyltransferase activity
Parent terms: is a N-methyltransferase activity; is a tRNA (guanine) methyltransferase activity
